Organism: Candida parapsilosis CDC317
Source: Gene Ontology annotations
Aspect: biological process
Evidence codes: IEA electronic annotation

Genes annotated directly (3):
- CPAR2_206890 (uncharacterized protein): acts upstream of or within, IEA
- CPAR2_806430 (uncharacterized protein): acts upstream of or within, IEA
- RGD1 (Rgd1p): acts upstream of or within, IEA

Further genes annotated to more specific terms (1):
FKS1

GO term: mitotic division septum assembly
The assembly and arrangement of a septum that spans the plasma membrane interface between progeny cells following mitotic cytokinesis. The progeny cells that form a division septum are not able to exchange intracellular material.
Identifier: GO:0140278
Parent terms: is a division septum assembly; is a mitotic cytokinetic process
Child terms with annotated genes: secondary cell septum biogenesis (1)
